# Tingible Body Macrophage, spleen

Organism: Homo sapiens
Source: Human Reference Atlas ASCT+B tables
Organ: spleen
References: https://doi.org/10.1007/s00418-011-0799-x; https://doi.org/10.1186/s13059-019-1906-x

Gene markers (2):
- APOE+
- CD5L+

Protein markers (1):
CD68+

Located in: Germinal Center
